positive regulation of GTPase activity
Escherichia coli K-12, Gene Ontology annotations

Any process that activates or increases the activity of a GTPase.

Identifier: GO:0043547
Synonyms: up regulation of GTPase activity; up-regulation of GTPase activity; upregulation of GTPase activity
Parent terms: is a regulation of GTPase activity; is a positive regulation of hydrolase activity
Aspect: biological process
Evidence codes: IDA direct assay

Genes annotated directly (1):
- yihI (Der GTPase-activating protein YihI): acts upstream of or within, IDA PMID:20434458
